Organism: Homo sapiens
Source: miEAA, NPInter mature

microRNAs (64):
hsa-miR-3169, hsa-miR-548g-3p, hsa-miR-569, hsa-miR-219a-2-3p, hsa-miR-297, hsa-miR-1246, hsa-miR-376a-5p, hsa-miR-200c-3p, hsa-miR-567, hsa-miR-629-3p, hsa-miR-126-3p, hsa-miR-514b-3p, hsa-miR-146a-3p, hsa-miR-200b-3p, hsa-miR-3185, hsa-miR-494-3p, hsa-miR-888-3p, hsa-miR-550a-3p, hsa-miR-4314, hsa-miR-3148, hsa-miR-548d-3p, hsa-miR-3121-3p, hsa-miR-450b-3p, hsa-miR-648, hsa-miR-4307,
hsa-miR-548n, hsa-miR-146b-3p, hsa-miR-16-1-3p, hsa-miR-101-3p, hsa-miR-548a-3p, hsa-miR-520d-3p, hsa-miR-524-3p, hsa-miR-4276, hsa-miR-371a-3p, hsa-miR-539-5p, hsa-miR-1257, hsa-miR-550a-5p, hsa-miR-626, hsa-miR-299-3p, hsa-miR-132-3p, hsa-miR-511-5p, hsa-miR-624-3p, hsa-miR-1207-3p, hsa-miR-18a-3p, hsa-miR-149-3p, hsa-miR-1278, hsa-miR-452-3p, hsa-miR-144-3p, hsa-miR-570-3p, hsa-miR-4313,
hsa-miR-3143, hsa-miR-429, hsa-miR-548c-3p, hsa-miR-2053, hsa-miR-1208, hsa-miR-3133, hsa-miR-548x-3p, hsa-miR-212-3p, hsa-miR-3176, hsa-miR-3152-3p, hsa-miR-345-5p, hsa-miR-1913, hsa-miR-4290, hsa-miR-1283

microRNA set: USP54
